extrahepatic bile duct
Mus musculus, Alliance of Genome Resources curated wild-type expression

Identifier: EMAPA:36767
Parent terms: is a bile duct
Child terms with annotated genes: cystic duct (6); hepatic duct extrahepatic part (3); common bile duct (12); extrahepatic bile duct epithelium (2)
Aspect: anatomical structure

Genes expressed here (2):
- Cdh1 (cadherin 1): (TS26, immunohistochemistry) PMID:38862768
- Foxf1 (forkhead box F1): (TS28, knock-in reporter) PMID:11809759

Further genes annotated to more specific terms (15):
Cdh4 Onecut1 Amy Cdh17 Sox17 Hhex Hes1 Ptpn23 Sox9 Abcb10 Hnf1b Dact1 Cxcr4 Pdx1 Pkhd1
